mmu-miR-1943-5p
Mus musculus, Enrichr library miRTarBase 2017

Set type: experimentally supported targets of a microRNA
Resource: http://mirtarbase.mbc.nctu.edu.tw/

Genes (35):
Acad9, Ap1s3, Ap3s2, Atic, C12ORF66, Cd93, Cmtm3, Copz1, Creld1, Dcx, Fgf10, Fgf13, Fmo5, Frg1, Gadl1, Htr5a, Htt, Ifi204, Kcnj10, Kcnk3, Mro, Nf2, Nhsl2, Ppp1r16b, Prrx1,
Rab11fip3, Rnf150, Runx3, Ryr2, Samhd1, Serpine1, St8sia1, Tril, Ttc38, Ubqln2
